Organism: Homo sapiens
Source: GenCC gene-disease validity submissions

Genes (1):
- CARD14 (caspase recruitment domain family member 14): strong (autosomal dominant, Genomics England PanelApp); strong (autosomal dominant, Labcorp Genetics (formerly Invitae)) PMID:22521418; definitive (autosomal dominant, G2P) PMID:22521418

Disease: psoriasis 2
Identifier: MONDO:0011269
